Gene list: LN340
Species: Homo sapiens
Database: Harmonizome dataset DepMap CRISPR Gene Dependency
Description: Glioblastoma cell line (Cancer Dependency Map)
Link: https://depmap.org/portal/cell_line/ACH-000634
Set type: cell line
Association: gene-cell line associations by sensitivity of cell line to gene knockdown
Measurement: relative cell proliferation

Genes (677):
HABP2, STK32B, CPLX1, VSNL1, EDN3, PCDHGA5, BAIAP2L2, CRISPLD2, PRRX2, PRKAG3, SAG, EYA2, CIMAP1D, TEKT1, HES5, ASIC2, STK11IP, ARVCF, PNPLA1, NOD2, RAB30, LCTL, KIRREL3, FARP1, KRT222,
INSIG1, QPCTL, UBD, FCRL2, ZSCAN32, PURB, TMEM106B, TMEM158, XKRX, NUGGC, CA5B, MS4A3, KSR2, IFT80, FOXD3, RGS4, CDC37L1, SLC15A4, WNT11, NANOGNB, TFE3, INVS, CREG2, IGFBP2, RFX2,
SKOR2, ZNF549, DAAM2, ZBTB8B, MIGA1, PRKAR2B, HAGH, OR2C1, OR6B2, SLFN13, SOD3, P2RX5, KLHL36, GAMT, LCMT2, TNFRSF25, PTCHD1, UACA, SACS, APOL2, HOXC12, WFDC6, STX2, RECQL5, MAPRE3,
RNF208, RNF112, CNDP1, OR5J2, TOR1AIP1, TP53I13, CNTRL, MYO1C, CACNA2D1, LPIN3, TIRAP, TMEM129, SOX14, HMGXB3, UNKL, OR5P2, KPNA1, MISP, DMP1, SIRT4, TBX2, PARP16, LZTS2, ZNF845, SOX1,
KLK13, HS6ST2, SPTA1, PROCR, SMPX, PRAG1, QSOX2, ITLN1, C1QTNF8, LGALS12, LVRN, GGA2, NMUR2, CCL8, RNH1, CCNO, MTHFD2L, ADRA2A, ARRB1, INHBB, CHN1, RERG, BCAN, OSTM1, PGAP2,
EDC3, FGFBP3, ACP5, AHDC1, PDE8A, TFR2, TBPL1, MSI1, PCDHB11, TMEM234, ECHS1, CCDC17, KRTAP21-2, OR1F1, RCN2, SPATC1, ALG12, SSMEM1, GPAA1, RNF216, RXFP3, FANCD2OS, STXBP1, SMTN, PAQR8,
SCARF2, HSD11B1, NLRX1, TPTE2, LIMS2, PHF20, TNN, DESI2, LANCL1, CHID1, PLXNB2, CLDN3, NRSN2, TOR1A, CATSPERH, HEPACAM, EDRF1, MYO7B, YLPM1, DAO, DCLK1, CD53, KHDRBS1, NFE2L1, TTC14,
TIFA, CLDN23, ILRUN, PNMT, PAOX, OR7G3, ZKSCAN5, GALR2, ITM2A, FLACC1, FAM185A, ADORA1, PPFIBP2, PLPPR1, CCNI2, SEMA3A, CEP78, SNCAIP, DUSP14, IQCE, OOEP, SORCS3, CPA3, MAPK8IP3, IL31,
IFI27L2, FAM3A, CYB561D2, EPS8L1, SLC4A1, UBASH3B, KIF21A, HADHB, SYCE1, IFI27L1, AQP1, FBXO43, RMDN2, EVI2A, EHHADH, OPRM1, POTEM, TSTD1, SAPCD2, TMEFF1, SERPINB1, CCER2, TIAL1, NIPAL1, DRG2,
FETUB, NIBAN1, ARHGAP29, MET, DLK1, BARX2, SYN3, SMYD5, CLCN6, FOXN1, MTX3, KRTAP5-5, FOXG1, DEF6, PWWP2B, HAGHL, PRAMEF2, C4orf33, TIPE1, PKHD1L1, DENND5A, LSP1, CCIN, OR5K1, AGRP,
SIMC1, SET, MT1A, TNRC6C, GKN2, NECTIN2, SPECC1L, STIM2, OR2M3, TSPYL4, KRT2, TMEM91, FCRL6, CAAP1, GLB1L, PRDM5, ZFAND2A, MRPL52, SNAP25, FKTN, KRTAP10-1, OR1L4, TSC22D4, TESPA1, NOMO1,
SRD5A3, ADAMTS13, RALGDS, CASKIN1, OR10H3, VSTM2L, ZCWPW1, ZIK1, GJB5, ZBTB44, SURF4, CCDC166, PPIAL4G, ODF4, SLC66A2, ADAM18, LYPD3, CALU, EPHB6, LCE1D, GRB10, OR2A14, TNNI3K, CFAP77, EXTL3,
MCEE, FUT2, EPYC, DPEP1, MIDEAS, GNL1, SLC2A5, RMND5B, FAT2, CNNM2, KCNK17, DNASE1L3, RBM15B, TRPC7, SERPINB6, MLC1, NLGN1, OR2T10, KCNIP3, IL25, EMP2, TNIP1, TACSTD2, SHROOM1, CASP1,
TCEAL7, CLTCL1, NTN5, PPP1R1C, ACRV1, NUDT3, MYH11, TEKTL1, ENTPD5, ATL1, NKTR, THAP12, EOLA2, DUOX2, MYBL1, TAFA1, EBAG9, MYADML2, SRCIN1, CCDC126, KRTAP4-5, WSCD2, TLX3, TXNDC17, NFIX,
CCL13, CD55, HSF2, C1QC, RLIM, SMIM5, MPHOSPH6, TACC2, DMRTB1, TNFRSF12A, TFG, ELAPOR1, RAB11FIP2, CSRP1, EXT1, PAFAH2, FN3KRP, ASNS, LEP, FAM167B, SEPHS1, TMEM239, OR52A1, HMGCL, ZNF284,
NMB, HK3, IGSF9B, DTX1, CBLN3, IFRD2, CERS1, UBXN11, KCNJ16, TBC1D25, NKX2-2, CCNP, SLC7A14, ITGA2B, GRIN1, SLC31A2, HS3ST3B1, WEE2, GRM5, NUP210, SSR4, DYNAP, ENTREP1, ZNF76, MR1,
COL9A3, PATE1, ARF5, KRT23, DIO2, TMEM138, SLF2, ZNF236, ZBTB42, RTN4, FCHSD1, SYT16, FAM219A, MECR, WFDC10B, PHC2, L2HGDH, ERCC6L, PITPNM1, JAG1, MORN2, INIP, GRIA1, PGLS, RRP36,
LYPD6, SYNDIG1, GATA6, ASB13, TPSG1, LRRC74A, KCNH7, PRKAR1A, CHMP1A, FAM47B, ABHD18, FAT4, PLEKHA6, GIPC3, NIPSNAP3B, RPL41, TUBB2A, FRG2B, FRS2, KLF2, MAP1S, MRPL22, OSBP2, HGFAC, BCL2L13,
DACH1, TRIM40, IER3, IL36A, CLPB, MOCS2, HIPK4, ANKRD34A, DYRK1B, USP49, GAN, CX3CL1, ZNF705B, MGAT5B, MAFB, PDZD7, KHSRP, SGK1, CPVL, GPR20, LATS1, KIF2A, H2BC26, CFAP141, KRTAP10-8,
KXD1, ARL4D, DNAJC19, IL1RN, TAS2R3, S100A3, PABPC4, JUN, ZFYVE27, LIG3, TUBAL3, SPMAP1, BABAM2, WDR4, COPRS, ERICH4, TBC1D22A, DRC3, RHBDF2, PRSS12, LTK, COL6A6, ZSCAN31, RAB12, SRM,
GP1BA, AAAS, HSP90AA1, RAB6B, SCT, CD72, GPAT2, MKRN2, LRRC38, STMP1, OR6C65, NEK9, LARP1, OR10R2, NMNAT3, C1QL3, MAB21L4, TOR4A, NCKIPSD, SPICE1, SFT2D3, DPM3, CIB4, BMP5, FZD3,
CELA1, NRG4, SRGAP1, COL6A2, TMEM216, LIN28A, ID2, APOLD1, SLC35F2, TGM1, LMNA, REXO4, POC5, C19orf25, ZNF557, SLC17A7, ELOVL5, TMEM230, DDX39A, SPPL2A, KIF2C, DCAF4, RAP1GAP2, DNAJC18, RNF2,
OR51S1, VSX2, SULT1A1, CDH12, NGLY1, SDC1, KIR3DL1, DAND5, MPRIP, RAMP1, BBX, ZNF439, OVOL1, OPRD1, SS18, GDI1, CHRNA9, AHNAK, RAB37, FZD7, ADAT2, AS3MT, LOC391003, SEMA7A, SLC5A11,
NEU2, FSBP, CTDSPL2, TRIM35, GPR135, CDH4, PPBP, LYRM2, FSCN1, PDE3A, NDUFS4, SRGAP3, NSFL1C, SANBR, CHCHD10, STAT1, XG, TRAM1, SPHKAP, FOXN3, CLCNKB, OR8K1, FFAR2, KPRP, FUT1,
ZKSCAN2, CHST13, SLC67A1, SULT1C4, ZFP14, SELENOP, VKORC1, KRT13, CLDN25, TRIR, SOX9, SOX15, HES2, LATS2, PLEKHB2, SEPTIN2, EEF2K, PSG1, ENTPD2, SEZ6L2, FAM229A, COG4, SKOR1, FAM184B, CACNG6,
DMRT1, TMEM145, ERICH3, RIMS1, PAQR7, ENDOG, POC1A, FRY, TES, UPB1, RFPL1, NEK2, MT3, OR7D2, IL17RE, POMT1, SAMD5, PLEKHG4, STK3, NPS, ANKRD13D, SNX25, ITM2B, CPNE9, NUTM2G,
VPS4A, AVPR2, CROCC, PIP, TRMT61A, ZNF219, ITGA1, DMBT1, AGBL4, PPIH, TMEM150B, ZNF26, PLPP4, ADAMTS3, NEDD4L, MYO9A, EFHB, BRCA1, MIF4GD, TTC12, MITF, NTMT1, ZNF17, COG7, RASAL2,
BBOX1, KCNK3
